GO term: pyrimidine dimer repair by nucleotide-excision repair
Species: Candidozyma auris
Database: Gene Ontology annotations
Description: The repair of UV-induced T-T, C-T, and C-C dimers by the recognition and removal of the damaged DNA strand from the DNA helix as an oligonucleotide. The small gap left in the DNA helix is filled in by the sequential action of DNA polymerase and DNA ligase.
Identifier: GO:0000720
Parent terms: is a nucleotide-excision repair; is a pyrimidine dimer repair
Aspect: biological process
Evidence codes: IEA electronic annotation

Genes annotated directly (1):
- B9J08_003272: acts upstream of or within, IEA
